GO term: positive regulation of nuclear cell cycle DNA replication
Species: Macaca mulatta
Database: Gene Ontology annotations
Description: Any process that activates or increases the frequency, rate or extent of the DNA-dependent DNA replication that occurs in the nucleus of eukaryotic organisms as part of the cell cycle.
Identifier: GO:0010571
Synonyms: positive regulation of DNA replication involved in S phase; positive regulation of DNA replication involved in S-phase
Parent terms: is a regulation of nuclear cell cycle DNA replication; is a positive regulation of cell cycle process; is a positive regulation of DNA-templated DNA replication
Regulates: positively regulates nuclear DNA replication
Aspect: biological process
Evidence codes: IBA biological aspect of ancestor; IEA electronic annotation

Genes annotated directly (5):
- INO80 (INO80 complex ATPase subunit): involved in, IEA
- ATRX (ATRX chromatin remodeler): involved in, IEA
- DBF4B (DBF4 zinc finger B): involved in, IBA; IEA
- CDC7 (cell division cycle 7): involved in, IEA
- DBF4 (DBF4 zinc finger): involved in, IBA
